Phenotype: Sclerocornea
Species: Homo sapiens
Database: Human Phenotype Ontology gene annotations
Description: A congenital anomaly in which a part or the whole of the cornea acquires the characteristics of sclera, resulting in clouding of the cornea.
Identifier: HP:0000647
Synonyms: Hardening of skin and connective tissue
Parent terms: is a Corneal opacity

Genes with this phenotype in their diseases (49):
- B3GALT6 (beta-1,3-galactosyltransferase 6): Al-Gazali Syndrome (OMIM:609465, 1/1)
- B9D1 (B9 domain containing 1): Meckel syndrome (ORPHA:564, frequent)
- B9D2 (B9 domain containing 2): Meckel syndrome (ORPHA:564, frequent)
- BMP4 (bone morphogenetic protein 4): Microphthalmia with brain and digit anomalies (ORPHA:139471, occasional); microphthalmia with brain and digit anomalies (OMIM:607932)
- CC2D2A (coiled-coil and C2 domain containing 2A): Meckel syndrome (ORPHA:564, frequent)
- CENPF (centromere protein F): Stromme syndrome (OMIM:243605)
- CEP290 (centrosomal protein 290): Meckel syndrome (ORPHA:564, frequent)
- COX7B (cytochrome c oxidase subunit 7B): linear skin defects with multiple congenital anomalies 1 (OMIM:309801, 3/11); Microphthalmia with linear skin defects syndrome (ORPHA:2556, very frequent)
- CPLX1 (complexin 1): Wolf-Hirschhorn syndrome (ORPHA:280, occasional)
- CSPP1 (centrosome and spindle pole associated protein 1): Meckel syndrome (ORPHA:564, frequent)
- CTBP1 (C-terminal binding protein 1): Wolf-Hirschhorn syndrome (ORPHA:280, occasional)
- DHCR7 (7-dehydrocholesterol reductase): Smith-Lemli-Opitz syndrome (ORPHA:818, occasional)
- FGFR1 (fibroblast growth factor receptor 1): encephalocraniocutaneous lipomatosis (OMIM:613001)
- FIG4 (FIG4 phosphoinositide 5-phosphatase): Yunis-Varon syndrome (OMIM:216340); Yunis-Varon syndrome (ORPHA:3472, frequent)
- FOXE3 (forkhead box E3): Congenital primary aphakia (ORPHA:83461, frequent); congenital primary aphakia (OMIM:610256)
- HCCS (holocytochrome c synthase): linear skin defects with multiple congenital anomalies 1 (OMIM:309801, 3/11); Microphthalmia with linear skin defects syndrome (ORPHA:2556, very frequent)
- HMX1 (H6 family homeobox 1): oculoauricular syndrome (OMIM:612109, 3/5)
- KERA (keratocan): cornea plana 2 (OMIM:217300, 4/4)
- LETM1 (leucine zipper and EF-hand containing transmembrane protein 1): Wolf-Hirschhorn syndrome (ORPHA:280, occasional)
- MAB21L2 (mab-21 like 2): colobomatous microphthalmia-rhizomelic dysplasia syndrome (OMIM:615877, 1/6)
- MAPKAPK5 (MAPK activated protein kinase 5): neurocardiofaciodigital syndrome (OMIM:619869, 1/3)
- MKS1 (MKS transition zone complex subunit 1): Meckel syndrome (ORPHA:564, frequent)
- NDP (norrin cystine knot growth factor NDP): Norrie disease (ORPHA:649, very frequent)
- NDUFB11 (NADH:ubiquinone oxidoreductase subunit B11): linear skin defects with multiple congenital anomalies 1 (OMIM:309801, 3/11); Microphthalmia with linear skin defects syndrome (ORPHA:2556, very frequent)
- NELFA (negative elongation factor complex member A): Wolf-Hirschhorn syndrome (ORPHA:280, occasional)
- NSD2 (nuclear receptor binding SET domain protein 2): Wolf-Hirschhorn syndrome (ORPHA:280, occasional)
- PAX6 (paired box 6): Peters anomaly (OMIM:604229)
- PIGG (phosphatidylinositol glycan anchor biosynthesis class G (EMM blood group)): Wolf-Hirschhorn syndrome (ORPHA:280, occasional)
- PRDM5 (PR/SET domain 5): brittle cornea syndrome 2 (OMIM:614170, 2/8)
- PXDN (peroxidasin): anterior segment dysgenesis 7 (OMIM:269400)
- RAX (retina and anterior neural fold homeobox): isolated microphthalmia 3 (OMIM:611038)
- RPGRIP1 (RPGR interacting protein 1): Meckel syndrome (ORPHA:564, frequent)
- RPGRIP1L (RPGRIP1 like): Meckel syndrome (ORPHA:564, frequent)
- SCARF2 (scavenger receptor class F member 2): Van den Ende-Gupta syndrome (ORPHA:2460, occasional); van den Ende-Gupta syndrome (OMIM:600920, occasional)
- SIX6 (SIX homeobox 6): anophthalmia/microphthalmia-esophageal atresia syndrome (OMIM:206900, 2/9)
- SLC25A24 (solute carrier family 25 member 24): Gorlin-Chaudhry-Moss syndrome (ORPHA:2095, frequent)
- SOX2 (SRY-box transcription factor 2): Anophthalmia/microphthalmia-esophageal atresia syndrome (ORPHA:77298, occasional); anophthalmia/microphthalmia-esophageal atresia syndrome (OMIM:206900, 2/9)
- TBX1 (T-box transcription factor 1): DiGeorge syndrome (OMIM:188400)
- TCTN1 (tectonic family member 1): Meckel syndrome (ORPHA:564, frequent)
- TCTN2 (tectonic family member 2): Meckel syndrome (ORPHA:564, frequent)
- TCTN3 (tectonic family member 3): Meckel syndrome (ORPHA:564, frequent)
- TENM3 (teneurin transmembrane protein 3): microphthalmia, isolated, with coloboma 9 (OMIM:615145)
- TMEM107 (transmembrane protein 107): Meckel syndrome (ORPHA:564, frequent)
- TMEM216 (transmembrane protein 216): Meckel syndrome (ORPHA:564, frequent)
- TMEM231 (transmembrane protein 231): Meckel syndrome (ORPHA:564, frequent)
- TMEM237 (transmembrane protein 237): Meckel syndrome (ORPHA:564, frequent)
- TMEM67 (transmembrane protein 67): Meckel syndrome (ORPHA:564, frequent)
- TXNDC15 (thioredoxin domain containing 15): Meckel syndrome (ORPHA:564, frequent)
- VAC14 (VAC14 component of PIKFYVE complex): Yunis-Varon syndrome (ORPHA:3472, frequent)

Genes in whose patients this phenotype was looked for and not seen (1):
- NDUFB11 : linear skin defects with multiple congenital anomalies 3 (OMIM:300952, 0/2)
